GO term: positive regulation of macroautophagy
Species: Sus scrofa
Database: Gene Ontology annotations
Description: Any process, such as recognition of nutrient depletion, that activates or increases the rate of macroautophagy to bring cytosolic macromolecules to the vacuole/lysosome for degradation.
Identifier: GO:0016239
Synonyms: positive regulation of starvation-induced autophagy; up regulation of macroautophagy; up-regulation of macroautophagy; upregulation of macroautophagy
Parent terms: is a positive regulation of autophagy; is a regulation of macroautophagy
Regulates: positively regulates macroautophagy
Child terms with annotated genes: positive regulation of reticulophagy (2); positive regulation of autophagosome maturation (4); positive regulation of mitophagy (15); positive regulation of xenophagy (4); positive regulation of lipophagy (2); positive regulation of aggrephagy (5); positive regulation of autophagosome assembly (20)
Aspect: biological process
Evidence codes: IBA biological aspect of ancestor; IEA electronic annotation; ISS sequence or structural similarity

Genes annotated directly (9):
- WDR24 (WD repeat domain 24): involved in, IBA
- RUFY4 (RUN and FYVE domain containing 4): involved in, IEA; IBA
- SESN1 (sestrin 1): involved in, IBA
- IL4 (interleukin 4): involved in, ISS
- STING1 (stimulator of interferon response cGAMP interactor 1): involved in, ISS; IBA; IEA
- SESN3 (sestrin 3): involved in, IBA
- TSC2 (TSC complex subunit 2): involved in, IBA; IEA
- SESN2 (sestrin 2): involved in, IBA; IEA
- TRIM13 (tripartite motif containing 13): involved in, IBA; IEA

Genes annotated directly: involved in, IEA (5):
PAFAH1B2, PINK1, SUPT5H, TBK1, WAC

Further genes annotated to more specific terms (46):
- ADRB2 (adrenoceptor beta 2)
- AMBRA1 (autophagy and beclin 1 regulator 1)
- ATG2A (autophagy related 2A)
- ATM (ATM serine/threonine kinase)
- ATP5IF1 (ATP synthase inhibitory factor subunit 1)
- BAG3 (BAG cochaperone 3)
- CALCOCO2 (calcium binding and coiled-coil domain 2)
- CDC37 (cell division cycle 37, HSP90 cochaperone)
- CHEK2 (checkpoint kinase 2)
- DDRGK1 (DDRGK domain containing 1)
- DELE1 (DAP3 binding cell death enhancer 1)
- EIF2AK1 (eukaryotic translation initiation factor 2 alpha kinase 1)
- ELAPOR1 (endosome-lysosome associated apoptosis and autophagy regulator 1)
- FYCO1 (FYVE and coiled-coil domain autophagy adaptor 1)
- GDF1 (growth differentiation factor 1)
- HDAC6 (histone deacetylase 6)
- HK2 (hexokinase 2)
- HSPB8 (heat shock protein family B (small) member 8)
- HTT (huntingtin)
- KAT5 (lysine acetyltransferase 5)
- LRSAM1 (leucine rich repeat and sterile alpha motif containing 1)
- MUL1 (mitochondrial E3 ubiquitin protein ligase 1)
- OPTN (optineurin)
- PIP4K2A (phosphatidylinositol-5-phosphate 4-kinase type 2 alpha)
- PIP4K2B (phosphatidylinositol-5-phosphate 4-kinase type 2 beta)
- PIP4K2C (phosphatidylinositol-5-phosphate 4-kinase type 2 gamma)
- RAB3GAP1 (RAB3 GTPase activating protein catalytic subunit 1)
- RAB3GAP2 (RAB3 GTPase activating non-catalytic protein subunit 2)
- RALB (RAS like proto-oncogene B)
- RNF31 (ring finger protein 31)
- SH3GLB1 (SH3 domain containing GRB2 like, endophilin B1)
- SLC25A4 (solute carrier family 25 member 4)
- SLC25A5 (solute carrier family 25 member 5)
- SMCR8 (SMCR8-C9orf72 complex subunit)
- SNX18 (sorting nexin 18)
- SNX30 (sorting nexin family member 30)
- SNX4 (sorting nexin 4)
- SNX7 (sorting nexin 7)
- TOMM7 (translocase of outer mitochondrial membrane 7)
- TRIM32 (tripartite motif containing 32)
- UBE2A (ubiquitin conjugating enzyme E2 A)
- UFL1 (UFM1 specific ligase 1)
- USP33 (ubiquitin specific peptidase 33)
- WDR45 (WD repeat domain 45)
- WIPI1 (WD repeat domain, phosphoinositide interacting 1)
- ZDHHC19 (zinc finger DHHC-type palmitoyltransferase 19)
